# BH1 domain binding

Organism: Caenorhabditis elegans
Source: Gene Ontology annotations
Aspect: molecular function
Evidence codes: IPI physical interaction

Binding to a BH1 protein domain, present in Bcl-2 family members. Proteins that act as inhibitors of apoptosis harbour at least three BH domains: BH1, BH2 and BH3; the BH1 and BH2 domains are found in all death antagonists of the Bcl-2 family but only in one class of death agonists.

Genes annotated directly (1):
- ced-4 (Cell death protein 4): enables, IPI with UniProtKB:P03246 PMID:9742122

Identifier: GO:0051432
Parent terms: is a BH domain binding
